# mmu-miR-29a

Organism: Mus musculus
Source: miRecords validated targets

Validated targets (6):
- Fbn1 (fibrillin 1): PMID 18723672
- Col1a1 (collagen, type I, alpha 1): PMID 18723672
- Col3a1 (collagen, type III, alpha 1): PMID 18723672
- Col1a2 (collagen, type I, alpha 2): PMID 18723672
- Yy1 (YY1 transcription factor): PMID 18977326
- Eln (elastin): PMID 18723672
